Organism: Bos taurus
Source: Gene Ontology annotations
Aspect: biological process
Evidence codes: IEA electronic annotation

Genes annotated directly (2):
- PPM1F (protein phosphatase, Mg2+/Mn2+ dependent 1F): involved in, IEA
- SNX12 (sorting nexin 12): involved in, IEA

Further genes annotated to more specific terms (52):
- A0A3Q1LVG5
- A0AAF6Z7L1
- ABCC8 (ATP binding cassette subfamily C member 8)
- ADRA2A (adrenoceptor alpha 2A)
- ALDH7A1 (aldehyde dehydrogenase 7 family member A1)
- APOD (apolipoprotein D)
- APOE (apolipoprotein E)
- BARD1 (BRCA1 associated RING domain 1)
- CABP1 (calcium binding protein 1)
- CD200 (CD200 molecule)
- CHGA (chromogranin A)
- CHP1 (calcineurin like EF-hand protein 1)
- CSK (C-terminal Src kinase)
- DERL2 (derlin 2)
- DERL3 (derlin 3)
- DPH3 (diphthamide biosynthesis 3)
- DRD2 (dopamine receptor D2)
- DRD3 (dopamine receptor D3)
- DRD4 (dopamine receptor D4)
- ERLEC1 (endoplasmic reticulum lectin 1)
- ERP29 (endoplasmic reticulum protein 29)
- F2R (coagulation factor II thrombin receptor)
- FAM76B (family with sequence similarity 76 member B)
- FERMT1 (FERM domain containing kindlin 1)
- FKBP1B (FKBP prolyl isomerase 1B)
- FOXO1 (forkhead box O1)
- FRMD4A (FERM domain containing 4A)
- G3MWX2
- GHRL (ghrelin and obestatin prepropeptide)
- HMGCR (3-hydroxy-3-methylglutaryl-CoA reductase)
- INHBB (inhibin subunit beta B)
- IRS1 (insulin receptor substrate 1)
- KCNB1 (potassium voltage-gated channel subfamily B member 1)
- LYPLA1 (lysophospholipase 1)
- NR1H3 (nuclear receptor subfamily 1 group H member 3)
- OPRM1 (opioid receptor mu 1)
- OS9 (OS9 endoplasmic reticulum lectin)
- PARK7 (Parkinsonism associated deglycase)
- PIM3 (Pim-3 proto-oncogene, serine/threonine kinase)
- PKDCC (protein kinase domain containing, cytoplasmic)
- RAB23 (RAB23, member RAS oncogene family)
- RHBDF1 (rhomboid 5 homolog 1)
- RHBDF2 (rhomboid 5 homolog 2)
- RSAD2 (radical S-adenosyl methionine domain containing 2)
- SERGEF (secretion regulating guanine nucleotide exchange factor)
- SIRT4 (sirtuin 4)
- SRRM3 (serine/arginine repetitive matrix 3)
- SVIP (small VCP interacting protein)
- UBAC2 (UBA domain containing 2)
- UBE2J1 (ubiquitin conjugating enzyme E2 J1)
- UFM1 (ubiquitin fold modifier 1)
- YWHAB (tyrosine 3-monooxygenase/tryptophan 5-monooxygenase activation protein beta)

GO term: negative regulation of protein transport
Any process that stops, prevents, or reduces the frequency, rate or extent of the directed movement of a protein into, out of or within a cell, or between cells, by means of some agent such as a transporter or pore.
Identifier: GO:0051224
Synonyms: down regulation of protein transport; down-regulation of protein transport; downregulation of protein transport
Parent terms: is a negative regulation of transport; is a regulation of protein transport; is a negative regulation of protein localization; is a negative regulation of establishment of protein localization
Regulates: negatively regulates protein transport
Child terms with annotated genes: negative regulation of Golgi to plasma membrane protein transport (5); negative regulation of protein secretion (28); negative regulation of intracellular protein transport (11); negative regulation of retrograde protein transport, ER to cytosol (9)
